Gene set: SNA3
Species: Saccharomyces cerevisiae
Database: YeastEnrichr library PPI Hubs BioGRID 2018
Set type: interaction partners of the named gene

Genes (61):
UBX2, ERG27, NAB3, RSP5, YJU3, VMA7, GCS1, MEH1, SEC26, LSB3, CCR4, VAM7, VMA8, TSC10, RET2, DHH1, ARF1, FAT1, SLC1, YIM1, BZZ1, SSA1, ERG7, ACF2, SLY1,
SLF1, SEC27, LOA1, GTT1, PDR12, UBI4, NEDD4L, SNA3, MUP1, SBP1, TGL1, EMC5, EHT1, VPS9, TAE1, SEC21, PLM2, VAC8, SEC14, RER2, LCB1, SLA1, VMA13, BFR1, NAB2,
AYR1, HXT1, KES1, YCR043C, UBC, VPS35, SPS18, SRO9, YSC84, HSP30, COG3
